Organism: Drosophila melanogaster
Source: FlyBase phenotype annotations (phenotypic class, or the anatomical structure affected)

Genes whose perturbation gives this phenotype (4):
- Tig (Tiggrin): Tig<x> PMID:9521906; Tig<A1> PMID:9521906
- ida (imaginal discs arrested): ida<Δ107> PMID:11870214
- Trf2 (TATA box binding protein-related factor 2): Trf2<G0039> PMID:17948312
- Eip74EF (Ecdysone-induced protein 74EF): Eip74EF<DL-1> PMID:7789275

Phenotype: air bubble
Bubble of gas that appears in the center of the prepupa. It then translocates to the posterior of the animal. Rhythmic contractions of the abdominal muscles, accompanied by a swaying motion of the prepupa, moves the gas bubble along the sides of the animal towards the anterior end, driving larval/pupal apolysis (the separation of cuticle from the epidermis) and creating a space at the anterior of the puparium for subsequent adult head eversion.
Identifier: FBbt:00003003
Parent terms: is a anatomical space; part of pupal tracheal system
